Organism: Homo sapiens
Source: Enrichr library Rummagene transcription factors
Set type: gene sets mined from supplementary tables of open-access papers
Resource: https://rummagene.com/

Genes (41):
- ARMC5 (armadillo repeat containing 5)
- ATG4B (autophagy related 4B cysteine peptidase)
- BGN (biglycan)
- C4A (complement C4A (Chido/Rodgers blood group))
- C4B (complement C4B (Chido/Rodgers blood group))
- C4B_2 (complement component 4B (Chido/Rodgers blood group), copy 2)
- CST6 (cystatin E/M)
- ERI3 (ERI1 exoribonuclease family member 3)
- EVA1C (eva-1 homolog C)
- FBXW2 (F-box and WD repeat domain containing 2)
- HM13 (histocompatibility minor 13)
- IGFBP3 (insulin like growth factor binding protein 3)
- IGFLR1 (IGF like family receptor 1)
- ITPKB (inositol-trisphosphate 3-kinase B)
- JADE1 (jade family PHD finger 1)
- KAT8 (lysine acetyltransferase 8)
- KATNB1 (katanin regulatory subunit B1)
- LATS2 (large tumor suppressor kinase 2)
- LUZP1 (leucine zipper protein 1)
- MAGI3 (membrane associated guanylate kinase, WW and PDZ domain containing 3)
- MATN2 (matrilin 2)
- MISP (mitotic spindle positioning)
- MYBBP1A (MYB binding protein 1a)
- NOS3 (nitric oxide synthase 3)
- NUDT21 (nudix hydrolase 21)
- ORMDL2 (ORMDL sphingolipid biosynthesis regulator 2)
- PANK4 (pantothenate kinase 4 (inactive))
- PHF6 (PHD finger protein 6)
- PICK1 (protein interacting with PRKCA 1)
- POLR1B (RNA polymerase I subunit B)
- RGS12 (regulator of G protein signaling 12)
- RNF41 (ring finger protein 41)
- RPS15A (ribosomal protein S15a)
- RPS19BP1 (ribosomal protein S19 binding protein 1)
- RUVBL1 (RuvB like AAA ATPase 1)
- SLC22A12 (solute carrier family 22 member 12)
- SLC35H1 (solute carrier family 35 member H1)
- TBXA2R (thromboxane A2 receptor)
- TERF1 (telomeric repeat binding factor 1)
- TRAFD1 (TRAF-type zinc finger domain containing 1)
- XPO6 (exportin 6)

Gene list: PMC3702285-cddis2013211x6.pdf-159-MITF MITF
Study: PMC3702285
